# arginine binding

Organism: Homo sapiens
Source: Harmonizome dataset GO Molecular Function Annotations 2023
Set type: molecular function
Association: gene-molecular function associations from curated gene annotations
Measurement: association by literature curation

Interacting selectively and non-covalently with 2-amino-5-(carbamimidamido)pentanoic acid. (Gene Ontology, GO_0034618)

Genes (8):
- CASTOR1 (cytosolic arginine sensor for mTORC1 subunit 1)
- CASTOR2 (cytosolic arginine sensor for mTORC1 subunit 2)
- NOS1 (nitric oxide synthase 1)
- NOS2 (nitric oxide synthase 2)
- NOS3 (nitric oxide synthase 3)
- SLC38A9 (solute carrier family 38 member 9)
- SLC7A6 (solute carrier family 7 member 6)
- TM4SF5 (transmembrane 4 L six family member 5)

Link: http://amigo.geneontology.org/amigo/term/GO:0034618
